Cytochrome c iModulon
Escherichia coli K-12 MG1655, iModulonDB, dataset precise815

Category: Energy Metabolism
Method: independent component analysis of an RNA expression compendium
Expression variance explained: 0.28%

Member genes:
- pyrE (b3642): orotate phosphoribosyltransferase [Nucleotide transport and metabolism]
- nrfA (b4070): cytochrome c552 nitrite reductase [Energy production and conversion]
- nrfB (b4071): periplasmic nitrite reductase penta-heme c-type cytochrome [Energy production and conversion]
- nrfC (b4072): putative menaquinol-cytochrome c reductase 4Fe-4S subunit [Energy production and conversion]
- nrfD (b4073): putative menaquinol-cytochrome c reductase subunit NrfD [Inorganic ion transport and metabolism]
- yjiL (b4334): putative ATPase, activator of (R)-hydroxyglutaryl-CoA dehdratase [Lipid transport and metabolism]
- yjiM (b4335): putative dehydratase subunit [Amino acid transport and metabolism]
